protein transport to mating projection actin fusion focus
Candida parapsilosis CDC317, Gene Ontology annotations

A process in which a protein is transported to a location within an actin fusion focus.

Identifier: GO:1904601
Synonyms: protein localisation in actin fusion focus; protein localisation to actin fusion focus; protein localization in actin fusion focus
Parent terms: is a protein transport; part of cytogamy
Aspect: biological process
Evidence codes: IEA electronic annotation

Genes annotated directly (1):
- MYO2 (myosin 2): acts upstream of or within, IEA
